Cell type: Epithelial cells, Ovary
Species: Mus musculus
Database: singleCellBase
Papers: Two distinct pathways of pregranulosa cell differentiation support follicle formation in the mouse ovary
Tissue: Ovary

Markers, PMID 32759216 (2):
- Upk3b (uroplakin 3B)
- Krt19 (keratin 19)
